visceral heterotaxy 2
Homo sapiens, Alliance of Genome Resources disease annotations

A visceral heterotaxy that has material basis in heterozygous mutation in the CFC1 gene on chromosome 2q21.

Identifier: DOID:0051017
Synonyms: HTX2; Visceral Heterotaxy 2, Autosomal
Parent terms: is a visceral heterotaxy; is a autosomal dominant disease
Evidence codes: IAGP association of genotype and phenotype

Associated genes (1):
- CFC1 (cryptic, EGF-CFC family member 1): implicated, IAGP
